frontotemporal dementia
Danio rerio, Alliance of Genome Resources disease annotations

A dementia characterized by progressive neuronal loss predominantly involving the frontal and/or temporal lobes of the brain resulting in a gradual and progressive decline in behavior or language.

Identifier: DOID:9255
Synonyms: DDPAC; disinhibition dementia parkinsonism amyotrophy complex; Disinhibition Dementia Parkinsonism Amytrophy Complex; Familial Pick's Disease; Familial Pick Disease; FLDEM
Parent terms: is a basal ganglia disease; is a Frontotemporal Lobar Degeneration
Child terms with annotated genes: inclusion body myopathy with Paget disease of bone and frontotemporal dementia (15); frontotemporal dementia 1 (3); amyotrophic lateral sclerosis type 6 (5); amyotrophic lateral sclerosis type 15 (1); amyotrophic lateral sclerosis type 22 (10); frontotemporal dementia 2 (4); Pick's disease (20); Frontotemporal Dementia and/or Amyotrophic Lateral Sclerosis (10)
Evidence codes: IEA electronic annotation

Associated genes (17):
- bace2 (beta-secretase 2): marker via orthology, IEA based on BACE2 (Hsa)
- chmp2ba (charged multivesicular body protein 2Ba): implicated via orthology, IEA based on CHMP2B (Hsa), Chmp2b (Mmu)
- chmp2bb (charged multivesicular body protein 2Bb): implicated via orthology, IEA based on CHMP2B (Hsa), Chmp2b (Mmu)
- fus (FUS DNA/RNA binding protein): implicated via orthology, IEA based on FUS (Hsa)
- grna (granulin a): implicated via orthology, IEA based on GRN (Hsa), pgrn-1 (Cel)
- grnb (granulin b): implicated via orthology, IEA based on GRN (Hsa), pgrn-1 (Cel)
- lrrk2 (leucine-rich repeat kinase 2): marker via orthology, IEA based on LRRK2 (Hsa)
- mapta (microtubule-associated protein tau a): implicated via orthology, IEA based on MAPT (Hsa), ptl-1 (Cel), tau (Dme)
- maptb (microtubule-associated protein tau b): implicated via orthology, IEA based on MAPT (Hsa), tau (Dme)
- nefla (neurofilament light chain a): marker via orthology, IEA based on NEFL (Hsa)
- neflb (neurofilament light chain b): marker via orthology, IEA based on NEFL (Hsa)
- tardbpa (TAR DNA binding protein a): implicated via orthology, IEA based on TARDBP (Hsa), TBPH (Dme), Tardbp (Mmu)
- tardbpb (TAR DNA binding protein b): implicated via orthology, IEA based on TARDBP (Hsa), TBPH (Dme), Tardbp (Mmu)
- ubqln4 (ubiquilin 4): implicated via orthology, IEA based on Ubqn (Dme)
- vcp (valosin containing protein): implicated via orthology, IEA based on TER94 (Dme), Vcp (Mmu)
- zgc:100846 (zgc:100846): implicated via orthology, IEA based on alfa-1 (Cel)
- zgc:136908 (zgc:136908): implicated via orthology, IEA based on TER94 (Dme)

Further genes annotated to more specific terms (48):
- anxa11a (annexin A11a)
- anxa11b (annexin A11b)
- atf2 (activating transcription factor 2)
- chchd10 (coiled-coil-helix-coiled-coil-helix domain containing 10)
- chchd2 (coiled-coil-helix-coiled-coil-helix domain containing 2)
- chmp2a (charged multivesicular body protein 2A)
- creb1a (cAMP responsive element binding protein 1a)
- creb1b (cAMP responsive element binding protein 1b)
- egf (epidermal growth factor)
- ewsr1b (EWS RNA-binding protein 1b)
- fosaa (Fos proto-oncogene, AP-1 transcription factor subunit a)
- fosab (Fos proto-oncogene, AP-1 transcription factor subunit b)
- gsto1 (glutathione S-transferase omega 1)
- gsto2 (glutathione S-transferase omega 2)
- hnmt (histamine N-methyltransferase)
- hnrnpa1a (heterogeneous nuclear ribonucleoprotein A1a)
- hnrnpa1b (heterogeneous nuclear ribonucleoprotein A1b)
- hnrnpa3 (heterogeneous nuclear ribonucleoprotein A3)
- hnrnpaba (heterogeneous nuclear ribonucleoprotein A/Ba)
- map2k6 (mitogen-activated protein kinase kinase 6)
- msi1b (musashi RNA binding protein 1b)
- msi2a (musashi RNA-binding protein 2a)
- msi2b (musashi RNA-binding protein 2b)
- psen1 (presenilin 1)
- psmc5 (proteasome 26S subunit, ATPase 5)
- sncb (synuclein, beta)
- sqstm1 (sequestosome 1)
- taf15 (TAF15 RNA polymerase II, TATA box binding protein (TBP)-associated factor)
- tbk1 (TANK-binding kinase 1)
- tnfa (tumor necrosis factor a (TNF superfamily, member 2))
- tnfb (tumor necrosis factor b (TNF superfamily, member 2))
- tuba1a (tubulin, alpha 1a)
- tuba1b (tubulin, alpha 1b)
- tuba2 (tubulin, alpha 2)
- tuba4l (tubulin, alpha 4 like)
- tuba5 (tubulin alpha 5)
- tuba7l (tubulin, alpha 7 like)
- tuba8l2 (tubulin, alpha 8 like 2)
- tuba8l3 (tubulin, alpha 8 like 3)
- tuba8l4 (tubulin, alpha 8 like 4)
- tuba8l5 (tubulin, alpha 8 like 5)
- tubb2 (tubulin, beta 2A class IIa)
- tubb2b (tubulin, beta 2b)
- tubb4ba (tubulin, beta 4B class IVba)
- tubb4bb (tubulin, beta 4B class IVbb)
- tubb4bl (tubulin, beta 4B class IVb-like)
- tubb5 (tubulin, beta 5)
- zgc:65894 (zgc:65894)
